Organism: Homo sapiens
Source: MSigDB 2026.2.Hs, GO biological process

Members (50):
FGF21, CERS1, APPL2, ENPP1, PID1, GRB10, NFE2L2, ITLN1, PLA2G1B, PEA15, SORBS1, ADIPOQ, MIR103A1, MIR143, CREBL2, IRS1, OPN3, OSBPL8, PTH, MIR107, RAP1A, RTN2, APPL1, PRKCI, CARTPT,
RHOQ, CAPN10, POU4F2, FGF19, PTPN11, TNF, SLC25A27, C1QTNF12, AKT2, GSK3A, ARPP19, INSR, IGF1, PIK3R1, IRS2, CLTCL1, LEP, AKT1, MIR223, ERFE, PRKAG2, SIRT6, INS, OCLN, SELENOS

Gene set: GOBP_REGULATION_OF_D_GLUCOSE_IMPORT_ACROSS_PLASMA_MEMBRANE
regulation of D-glucose import across plasma membrane
Exact source: GO:0046324
